Gene set: PANOBINOSTAT
Species: Homo sapiens
Database: Harmonizome dataset DGIdb Drug Targets 2026
Link: https://dgidb.org/results?searchType=drug&searchTerms=PANOBINOSTAT
Set type: drug
Association: protein-drug associations by data aggregation and curation
Measurement: association by data aggregation

Genes (25):
ACTL6A, SIRT4, SIRT7, SIRT6, BAP1, SMARCB1, SIRT3, SIRT5, HDAC9, HDAC1, MYCN, HDAC2, HDAC3, SIRT2, HDAC7, HDAC6, HDAC4, HDAC8, HDAC11, HDAC10, HDAC5, KMT2A, SIRT1, BRAF, IDH1
